# negative regulation of circadian sleep/wake cycle, REM sleep (GO:0042322)

Organism: Homo sapiens
Source: miEAA, GO Annotations indirect mature

microRNAs (1):
hsa-miR-142-3p
